Set: Erythrocytosis
Species: Homo sapiens
Database: Enrichr library GeDiPNet 2023
Set type: genes associated with a disease
Resource: http://gedipnet.bicnirrh.res.in/

Genes (14):
HBB EPAS1 HBA2 EGLN2 HBA1 VHL EGLN1 ATXN2 PKLR HIF1A EPOR SH2B3 JAK2 EPO
